# Post MI

Organism: Homo sapiens
Source: DisGeNET, all sources
Class: Disease or Syndrome

Score below 0.1, mostly text-mined (203):
TNF, MMP9, CCL2, HMOX1, IL1B, ACE, IL1A, LCN2, MAPK1, VEGFA, FSTL1, ARG1, TSPO, CHRM3, CRK, CRP, MAPK14, NRG1, HMGB1, TNC, IGF1, IL10, ISL1, LGALS3, MT-CO1,
MT-CO2, PTGS1, PTGS2, CXCL12, STAT6, TGFB1, TIMP2, TLR4, AIMP2, GRAP2, AHSA1, OGA, MMRN1, SIRT3, RNF19A, POLDIP2, DDIT4, ADM2, C1QTNF9, MIR144, MIR17, MIR21, MIR223, MTCO2P12, ACR,
ADA, PARP1, ADRB2, GRK2, APLNR, ALDH2, AMPD1, APP, AREG, ATM, ATP2B4, AVP, B2M, CCND1, BCL2, BMI1, BMP4, BTF3P11, BTK, CAD, CALM2, CASP1, CAT, CDKN1B, CDKN2A,
CCR7, CS, CSF3, CTSK, CYP2C19, CYP2J2, DES, RCAN1, E2F1, ECM1, ELN, EPHB2, FAP, FOXO3, FLT1, FPR2, FUS, GABPA, GDF1, MSTN, GLO1, HDC, HGF, HIF1A, IFNA1,
IFNA13, IFNG, ILK, IRF3, KCNK2, LMNA, LTBP1, MGP, CXCL9, FOXO4, NR3C2, MMP2, MMP14, MPO, NFE2L2, NGF, NOS3, NOTCH3, NPPB, NT5E, TNFRSF11B, PF4, PLD1, PLN, PNMT,
PON1, PPARG, MAPK3, PTK2, RELA, SCT, CCL21, SELP, SFRP2, SMN1, SMN2, SOD2, SPP1, STAT3, SYT1, TAC1, TFAM, TIMP1, TIMP3, TIMP4, TP53, UCP2, UCP3, VWF, WT1,
RGS5, SLC4A4, FGF16, CFLAR, CCN4, PROM1, KAT2B, APLN, LATS1, PTGES, TOMM70, CHAF1A, HIPK3, CNPY2, RAPGEF3, PDPN, POSTN, CELF1, NES, PPARGC1A, TRS-AGA2-3, PADI4, CLEC4E, FGF21, IL19,
IL22, CLEC1B, TLR7, TRPV2, CPVL, KDM3A, JPH2, GAS5, TINAGL1, GORASP1, WNK1, TET1, IL38, IL33, EGLN3, FBXO32, TADA1, PPM1L, PCSK9, NEAT1, VHLL, MIR130A, MIR19A, MIR211, MIR22,
MIR221, MIR30A, MIR31

UMLS: C0856742
